pseudosarcomatous fibromatosis
Homo sapiens, Harmonizome dataset DISEASES Text-mining Gene-Disease Association Evidence Scores

Set type: disease
Association: gene-disease associations from automated text-mining of biomedical literature
Measurement: association by text-mining

Genes (55):
- USP6 (ubiquitin specific peptidase 6)
- TCF20 (transcription factor 20)
- CALD1 (caldesmon 1)
- RGPD1 (RANBP2 like and GRIP domain containing 1)
- CD34 (CD34 molecule)
- EYA2 (EYA transcriptional coactivator and phosphatase 2)
- GNAZ (G protein subunit alpha z)
- FGF19 (fibroblast growth factor 19)
- CD68 (CD68 molecule)
- MYOG (myogenin)
- DNA2 (DNA replication helicase/nuclease 2)
- RANBP2 (RAN binding protein 2)
- ALK (ALK receptor tyrosine kinase)
- NAB2 (NGFI-A binding protein 2)
- PTPRF (protein tyrosine phosphatase receptor type F)
- MYH9 (myosin heavy chain 9)
- OAS1 (2'-5'-oligoadenylate synthetase 1)
- NTRK3 (neurotrophic receptor tyrosine kinase 3)
- CCN4 (cellular communication network factor 4)
- EPHB3 (EPH receptor B3)
- TIPARP (TCDD inducible poly(ADP-ribose) polymerase)
- MYOD1 (myogenic differentiation 1)
- APOD (apolipoprotein D)
- CLTC (clathrin heavy chain)
- HBA1 (hemoglobin subunit alpha 1)
- MDM2 (MDM2 proto-oncogene)
- HBA2 (hemoglobin subunit alpha 2)
- CLEC2A (C-type lectin domain family 2 member A)
- TPM3 (tropomyosin 3)
- CARS1 (cysteinyl-tRNA synthetase 1)
- KRT5 (keratin 5)
- AXIN2 (axin 2)
- PITX2 (paired like homeodomain 2)
- ELAVL1 (ELAV like RNA binding protein 1)
- TRAF6 (TNF receptor associated factor 6)
- HAS1 (hyaluronan synthase 1)
- TWIST1 (twist family bHLH transcription factor 1)
- TP53 (tumor protein p53)
- FGF7 (fibroblast growth factor 7)
- WT1 (WT1 transcription factor)
- APPL1 (adaptor protein, phosphotyrosine interacting with PH domain and leucine zipper 1)
- LYN (LYN proto-oncogene, Src family tyrosine kinase)
- BIRC3 (baculoviral IAP repeat containing 3)
- APC (APC regulator of Wnt signaling pathway)
- MITF (melanocyte inducing transcription factor)
- HMGA2 (high mobility group AT-hook 2)
- PIDD1 (p53-induced death domain protein 1)
- STAT6 (signal transducer and activator of transcription 6)
- LYZ (lysozyme)
- CALB2 (calbindin 2)
- CTNNB1 (catenin beta 1)
- SYK (spleen associated tyrosine kinase)
- KRT19 (keratin 19)
- ESR1 (estrogen receptor 1)
- PCNA (proliferating cell nuclear antigen)
